Organism: Homo sapiens
Source: Enrichr library BioPlex 2017
Set type: proteins that physically interact with the named protein or belong to its complex
Resource: http://bioplex.hms.harvard.edu/

Genes (15):
CRYAB, DSG4, DUSP14, H2AC11, HEPHL1, HNRNPCL1, IGHG1, LRRC15, RCAN2, S100A3, SEC13, SEC31A, SELENBP1, SPINK5, VSIG8

Set: TFG
